# activation of innate immune response

Organism: Homo sapiens
Source: Gene Ontology annotations
Aspect: biological process
Evidence codes: IBA biological aspect of ancestor; IDA direct assay; IEA electronic annotation; IMP mutant phenotype; ISS sequence or structural similarity

Any process that initiates an innate immune response. Innate immune responses are defense responses mediated by germline encoded components that directly recognize components of potential pathogens. Examples of this process include activation of the hypersensitive response of Arabidopsis thaliana and activation of any NOD or TLR signaling pathway in vertebrate species.

Genes annotated directly (36):
- AIM2 (absent in melanoma 2): involved in, IDA PMID:19158675; IDA PMID:19158676; IDA PMID:19158679; IEA; 1 more
- CARD8 (caspase recruitment domain family member 8): involved in, IBA
- CASP6 (caspase 6): involved in, IDA PMID:32298652
- CGAS (cyclic GMP-AMP synthase): involved in, IMP PMID:23258413; IDA PMID:23929945; IDA PMID:24077100; IDA PMID:26046437; 10 more
- GBP2 (guanylate binding protein 2): involved in, ISS
- GBP5 (guanylate binding protein 5): involved in, IEA
- HEXIM1 (HEXIM P-TEFb complex subunit 1): involved in, IDA PMID:28712728
- HMGB1 (high mobility group box 1): involved in, IDA PMID:24971542
- HSP90AA1 (heat shock protein 90 alpha family class A member 1): involved in, IDA PMID:20628368
- IFI16 (interferon gamma inducible protein 16): involved in, IEA; IBA
- IKBKE (inhibitor of nuclear factor kappa B kinase subunit epsilon): involved in, IBA
- MATR3 (matrin 3): involved in, IDA PMID:28712728
- MAVS (mitochondrial antiviral signaling protein): involved in, IDA PMID:20628368
- MNDA (myeloid cell nuclear differentiation antigen): involved in, IEA; IBA
- NLRC4 (NLR family CARD domain containing 4): involved in, ISS; IEA
- NLRP1 (NLR family pyrin domain containing 1): involved in, IBA
- NLRP10 (NLR family pyrin domain containing 10): involved in, IMP PMID:22672233
- NONO (non-POU domain containing octamer binding): involved in, IDA PMID:28712728; IEA
- PQBP1 (polyglutamine binding protein 1): involved in, IDA PMID:26046437
- PRKDC (protein kinase, DNA-activated, catalytic subunit): involved in, IDA PMID:28712728
- PSPC1 (paraspeckle component 1): involved in, IDA PMID:28712728; IEA
- PYCARD (PYD and CARD domain containing): involved in, IBA; IEA
- PYHIN1 (pyrin and HIN domain family member 1): involved in, IEA; IBA
- RBM14 (RNA binding motif protein 14): involved in, IDA PMID:28712728
- SFPQ (splicing factor proline and glutamine rich): involved in, IDA PMID:28712728; IEA
- SIN3A (SIN3 transcription regulator family member A): involved in, IMP PMID:22783022
- STING1 (stimulator of interferon response cGAMP interactor 1): involved in, IDA PMID:23910378; IEA; IBA
- TBK1 (TANK binding kinase 1): involved in, IDA PMID:25636800; IBA; IEA
- TLR9 (toll like receptor 9): involved in, IEA
- TOMM70 (translocase of outer mitochondrial membrane 70): involved in, IDA PMID:20628368
- TRIM5 (tripartite motif containing 5): involved in, IDA PMID:21512573
- XRCC5 (X-ray repair cross complementing 5): involved in, IDA PMID:28712728
- XRCC6 (X-ray repair cross complementing 6): involved in, IDA PMID:28712728
- ZBP1 (Z-DNA binding protein 1): involved in, ISS
- ZCCHC3 (zinc finger CCHC-type containing 3): involved in, IDA PMID:30135424; IDA PMID:30193849; IEA; IBA
- ZNFX1 (zinc finger NFX1-type containing 1): involved in, ISS; IEA

Complexes and other annotated entities (1):
- STING complex: involved in, IDA PMID:23910378

Further genes annotated to more specific terms (133):
- MAP2K6 (mitogen-activated protein kinase kinase 6)
- HCK (HCK proto-oncogene, Src family tyrosine kinase)
- TIFA (TRAF interacting protein with forkhead associated domain)
- BTK (Bruton tyrosine kinase)
- LYN (LYN proto-oncogene, Src family tyrosine kinase)
- S100A14 (S100 calcium binding protein A14)
- RFTN1 (raftlin, lipid raft linker 1)
- IRF1 (interferon regulatory factor 1)
- HSPD1 (heat shock protein family D (Hsp60) member 1)
- NR1H4 (nuclear receptor subfamily 1 group H member 4)
- TRAF3IP3 (TRAF3 interacting protein 3)
- IRGM (immunity related GTPase M)
- TIFAB (TIFA inhibitor)
- PRKCE (protein kinase C epsilon)
- TRAF6 (TNF receptor associated factor 6)
- MYD88 (MYD88 innate immune signal transduction adaptor)
- YWHAE (tyrosine 3-monooxygenase/tryptophan 5-monooxygenase activation protein epsilon)
- KLRC3 (killer cell lectin like receptor C3)
- RPS6KA3 (ribosomal protein S6 kinase A3)
- MASP2 (MBL associated serine protease 2)
- AP3B1 (adaptor related protein complex 3 subunit beta 1)
- TRAF2 (TNF receptor associated factor 2)
- TLR3 (toll like receptor 3)
- MAPKAPK3 (MAPK activated protein kinase 3)
- EPG5 (ectopic P-granules 5 autophagy tethering factor)
- REG3G (regenerating family member 3 gamma)
- KIR2DS2 (killer cell immunoglobulin like receptor, two Ig domains and short cytoplasmic tail 2)
- NFKBIA (NFKB inhibitor alpha)
- FFAR2 (free fatty acid receptor 2)
- RIPK2 (receptor interacting serine/threonine kinase 2)
- MAP3K7 (mitogen-activated protein kinase kinase kinase 7)
- EP300 (EP300 lysine acetyltransferase)
- NFKBIZ (NFKB inhibitor zeta)
- NMI (N-myc and STAT interactor)
- TRAF3 (TNF receptor associated factor 3)
- ECSIT (ECSIT signaling integrator)
- IKBKB (inhibitor of nuclear factor kappa B kinase subunit beta)
- NOD1 (nucleotide binding oligomerization domain containing 1)
- RNF135 (ring finger protein 135)
- CD300LF (CD300 molecule like family member f)
- TNIP1 (TNFAIP3 interacting protein 1)
- TNF (tumor necrosis factor)
- FCN3 (ficolin 3)
- RAB11FIP2 (RAB11 family interacting protein 2)
- TRIL (TLR4 interactor with leucine rich repeats)
- BECN1 (beclin 1)
- PHB2 (prohibitin 2)
- MBL2 (mannose binding lectin 2)
- IRAK2 (interleukin 1 receptor associated kinase 2)
- CD14 (CD14 molecule)
- FCN2 (ficolin 2)
- TNFAIP3 (TNF alpha induced protein 3)
- TLR7 (toll like receptor 7)
- TLR5 (toll like receptor 5)
- IRAK1 (interleukin 1 receptor associated kinase 1)
- FCN1 (ficolin 1)
- FYN (FYN proto-oncogene, Src family tyrosine kinase)
- PAK1 (p21 (RAC1) activated kinase 1)
- TRIM25 (tripartite motif containing 25)
- TLR2 (toll like receptor 2)
- COLEC10 (collectin subfamily member 10)
- TLR1 (toll like receptor 1)
- DDX3X (DEAD-box helicase 3 X-linked)
- KLRC2 (killer cell lectin like receptor C2)
- TLR10 (toll like receptor 10)
- HAVCR2 (hepatitis A virus cellular receptor 2)
- CYLD (CYLD lysine 63 deubiquitinase)
- CTSS (cathepsin S)
- NAIP (NLR family apoptosis inhibitory protein)
- IPO5 (importin 5)
- CASP1 (caspase 1)
- NOD2 (nucleotide binding oligomerization domain containing 2)
- IFIH1 (interferon induced with helicase C domain 1)
- CLEC6A (C-type lectin domain containing 6A)
- CREBBP (CREB binding lysine acetyltransferase)
- NLRP3 (NLR family pyrin domain containing 3)
- UNC93B1 (unc-93B1 regulator of TLR signaling)
- SCIMP (SLP adaptor and CSK interacting membrane protein)
- SRC (SRC proto-oncogene, non-receptor tyrosine kinase)
- LILRA2 (leukocyte immunoglobulin like receptor A2)
- LY96 (lymphocyte antigen 96)
- RNF34 (ring finger protein 34)
- TIRAP (TIR domain containing adaptor protein)
- COLEC11 (collectin subfamily member 11)
- PAK3 (p21 (RAC1) activated kinase 3)
- CD274 (CD274 molecule)
- IRF5 (interferon regulatory factor 5)
- PAK2 (p21 (RAC1) activated kinase 2)
- LRRC19 (leucine rich repeat containing 19)
- IRAK4 (interleukin 1 receptor associated kinase 4)
- TICAM2 (TIR domain containing adaptor molecule 2)
- IRF2 (interferon regulatory factor 2)
- SYK (spleen associated tyrosine kinase)
- TNIP2 (TNFAIP3 interacting protein 2)
- CLPB (ClpB family mitochondrial disaggregase)
- PIK3AP1 (phosphoinositide-3-kinase adaptor protein 1)
- OAS3 (2'-5'-oligoadenylate synthetase 3)
- PHB1 (prohibitin 1)
- LBP (lipopolysaccharide binding protein)
- KLRC1 (killer cell lectin like receptor C1)
- NLRP6 (NLR family pyrin domain containing 6)
- MAPKAPK2 (MAPK activated protein kinase 2)
- KLRD1 (killer cell lectin like receptor D1)
- TYROBP (transmembrane immune signaling adaptor TYROBP)
- TNIP3 (TNFAIP3 interacting protein 3)
- BCL10 (BCL10 immune signaling adaptor)
- KLRC4 (killer cell lectin like receptor C4)
- CLEC4E (C-type lectin domain family 4 member E)
- DHX58 (DExH-box helicase 58)
- TICAM1 (TIR domain containing adaptor molecule 1)
- MASP1 (MBL associated serine protease 1)
- CLEC7A (C-type lectin domain containing 7A)
- CCDC92 (coiled-coil domain containing 92)
- TLR8 (toll like receptor 8)
- CHUK (component of inhibitor of nuclear factor kappa B kinase complex)
- RNF144A (ring finger protein 144A)
- OTULIN (OTU deubiquitinase with linear linkage specificity)
- ALPK1 (alpha kinase 1)
- IRF7 (interferon regulatory factor 7)
- IRF3 (interferon regulatory factor 3)
- ITCH (itchy E3 ubiquitin protein ligase)
- LACC1 (laccase domain multifunctional purine nucleosidase 1)
- TLR6 (toll like receptor 6)
- RIGI (RNA sensor RIG-I)
- RELA (RELA proto-oncogene, NF-kB subunit)
- XIAP (X-linked inhibitor of apoptosis)
- INAVA (innate immunity activator)
- PLCG2 (phospholipase C gamma 2)
- IRAK3 (interleukin 1 receptor associated kinase 3)
- TLR4 (toll like receptor 4)
- OAS1 (2'-5'-oligoadenylate synthetase 1)
- MEFV (MEFV innate immunity regulator, pyrin)
- DDX41 (DEAD-box helicase 41)

Identifier: GO:0002218
Parent terms: is a activation of immune response; is a positive regulation of innate immune response
Child terms with annotated genes: innate immune response-activating signaling pathway (143)
